Set: layer 2 of LPrP cortex
Species: Mus musculus (genes given as human orthologs)
Database: Harmonizome dataset Allen Brain Atlas Adult Mouse Brain Tissue Gene Expression Profiles
Set type: tissue
Association: gene-tissue associations by differential expression of gene across tissues
Measurement: gene expression by in situ hybridization

High expression (407):
DKK2, PHYHIPL, BCL7C, ZNF366, TAFA2, CASP3, IRAG2, HIPK4, ACER1, ZNF697, PHF21B, CETN2, SLC35A4, PPP2R2C, PIK3R2, ECD, PDGFA, MUC20, SHANK2, TCTN2, CCNE1, NEGR1, LRRIQ1, EPHA5, STRA8,
PCIF1, NMT2, ZNF777, FBXO34, CEP95, SNX18, EPHA10, RNF130, HS3ST1, PRPF39, MED10, OTC, MYH3, TXNDC15, PKN1, AP3S1, JPT1, ERC2, PLXND1, FBXO45, PODNL1, CAVIN3, NVL, PIK3AP1, MAST3,
RRAD, NWD2, RTN4, MXD4, TYROBP, PRICKLE2, UGT2B10, INS, PSMB5, CLK2, PDZRN3, NPBWR1, GTPBP2, GPR162, CPPED1, TRIM60, DISC1, ANKEF1, NPM2, WDR47, SAMD4B, APOB, TCERG1, IL27, TFEC,
C5orf52, CDIPT, ZNF469, KRT34, E2F3, FAM163B, FUT1, PPP1R1A, PID1, RARS2, PPP4R2, PIBF1, NANOS2, PPFIBP1, OTUD7B, ENDOU, MBLAC2, PCSK9, DKKL1, IFT56, SLC17A4, PPP2CA, SLC30A3, TSPEAR, GUCY1A2,
PTN, LARS2, FILIP1, VGF, ZAR1, PRKCQ, JAZF1, HSPA1L, ACTR2, MRPL44, ANKRD13C, COMMD10, FYB2, ACKR1, XKR7, TENM4, BZW1, STXBP5, FAM3C, ADORA2B, RPRM, EIF4G3, C10orf62, ABCG8, CMPK1,
KLK5, PSRC1, EFL1, PCLAF, FBXO6, OLFM1, MAP4K1, BRPF3, TSPAN13, ADAMTS8, TMEM247, BBIP1, MALSU1, C19orf67, GPATCH1, DDA1, RTN1, NAPB, SGTB, LAMC2, PDZD11, UBL4A, CHRND, EIPR1, TAS2R42,
MMADHC, ZNF446, SPEG, LSM14B, MAK16, ITGAV, CACTIN, SLC68A1, ZC3H12A, CNTN5, MICAL1, SLC37A2, GATB, FAM241B, SYP, NLRP4, PADI3, UBQLN4, IRF2BP1, DNAJC10, KLHL41, MATN3, IL13, EPHA6, C1QTNF4,
ZC3H18, CD40, GIPC1, CRY2, POLR2E, RAB12, AK9, BLM, ABHD16A, ESPNL, GASK1A, MYOG, PAX4, FHL2, CDK7, DOCK3, CDK5RAP3, EPHA3, LIPG, COX17, TYW2, SEPTIN5, INTS6L, RGS14, TTPA,
JMJD4, SAPCD2, AP4E1, PDE4B, CD19, MGAT2, ARPP21, ACTN4, WSB2, TECPR2, RSRC1, KPNA6, PPP1R12A, MSTN, TSSK2, SPPL3, FAT1, FBF1, MCRS1, IL12A, NAB1, SCUBE1, TRIM44, GNAT3, ARHGDIA,
HACE1, ARSB, FIS1, KCNJ4, TTC9B, LACTB, MORC2, MCL1, POLH, NPEPL1, KICS2, SLC39A10, CORO1A, LRRC57, DHRS3, PPP1CA, ZBTB48, B3GAT1, NSUN5, SERINC1, RPE, MPP2, CDHR1, DAB1, BKGD,
ITGA2B, SERTAD2, ASGR1, RAB43, ATP2B2, CTBS, ZBTB14, HOXD13, SEMA6B, MYCT1, HSD17B14, MAPK7, OTUD6A, SYT17, FBXW2, USP16, LRRN4CL, GCK, A1CF, MCM2, HIP1, BLZF1, ZBTB34, CAMK1, BAG4,
PEX11G, STMN2, NDST4, LANCL2, FUT2, GNB1, MAP9, CRACR2A, SPMIP3, ADD1, OAZ3, DHDH, ERP27, IGF2BP2, USP10, ARF1, CDK5R2, B4GALT6, ROR2, MTARC2, NSMCE4A, APOL2, UBE2Q1, KCTD11, OR2T8,
NR0B1, BTAF1, EVC2, PPP1R13B, FEM1A, PRKAR1B, FOXN4, DLGAP3, NAGK, APOM, SLC22A1, NPTX2, POP5, SLC9A4, LOC101928220, EBNA1BP2, FSD2, CCDC39, LYSMD4, SIGLEC10, GPRIN1, RNF138, PPP4R1, WDR45B, PTPN6,
PCDHGC5, DRP2, SLC25A14, ABR, INHA, SLITRK5, HOXB1, SPPL2C, PPFIA3, SCN11A, ST14, KCTD14, POLR2K, SEC63, ZBTB17, FSTL3, SLC9A9, PRX, TTPAL, FJX1, UNC13B, CCN3, CCDC148, STX11, TNPO2,
ATP5MF-PTCD1, ODAPH, RPS6KB1, PRKCI, FGD2, PKNOX2, POC1A, LRRC66, BRAP, HACD2, CREB3L4, PADI1, NTRK3, PTPRG, TMEM68, NUDT14, FRZB, TFDP1, ZNF436, NFYA, USP30, PICK1, CDPF1, NCKAP1, FLNC,
RNASE6, COPS8, PPP1R15B, IL34, PEX5, LRFN4, CCKBR, DAB2IP, SELENOW, AKIRIN1, ROBO2, PGBD1, MAT2B, SWI5, C12orf71, OCRL, DDX54, CARM1, DNAAF6, FRAS1, BIRC7, CDC42SE2, SMPD4, RAB11FIP3, MMP16,
RMND1, FYRD1, TET3, ZKSCAN8, PGAP3, POLR1D, ZNF410

Low expression (665):
ARHGAP12, ITGA8, GJB6, NKAIN3, HYAL4, CAMP, TAS2R13, ZNF559-ZNF177, ATP7B, ITGA3, TMBIM4, SYT8, RP1, NUPR2, PCOLCE, ANKRD55, GLP1R, P2RX6, IQSEC1, CCDC146, TAOK2, ADGRV1, OR51S1, CLDN7, TMEM190,
CP, DDIAS, KCNG2, PREX2, ACADL, AHNAK, CCL25, CLDND2, SREBF1, OR51A7, MAGEE2, RNF212, TEAD1, MC3R, ZNF627, AVP, NKAIN4, ABCA13, EMB, CAPN2, AGBL1, GET1, PMP22, TPCN2, P4HB,
HCCS, DPT, SLC4A9, LCN9, SLC22A4, IFT70B, EZR, LYZ, PLCB2, USP40, MICALL2, GNPDA2, PIK3CA, PRKRA, LVRN, PALS2, ANXA1, MAEL, SNX22, ERMARD, PGM3, CRYGD, EPCIP, DOCK7, ETNPPL,
OR51E1, ABAT, OSBPL9, KCTD8, CDH5, IL10RA, WNT2B, LMTK1, SAMD3, HORMAD1, SKIDA1, ZNF658, SPO11, CD151, IGSF5, ITIH3, HVCN1, ALDH5A1, CCDC38, CSF1, NTN4, SEMA4G, TXNRD1, HES7, CTIF,
MEX3C, CCDC61, SLC2A4, AP5B1, PHLDB2, OR11A1, ATP13A5, CYSRT1, PLD5, RAB20, UNC93A, HDHD2, ANKRD22, SLC11A2, SERPINF1, ABHD10, RASSF4, GPC4, PLEKHG2, GGACT, DDX55, KHDRBS2, OSBPL7, USH2A, ODF4,
EDIL3, OR2B11, DSG3, CREBL2, KCNJ8, KRTDAP, OR6F1, SLC25A10, NUBPL, MARCHF3, MXRA8, KCTD5, HCN4, SNTB1, TUBB1, CD46, SCAF11, SLC23A3, RAD51D, GLI3, TEKTL1, SCNM1, SORBS3, ADGB, RALGDS,
SNAPIN, RNF13, OR3A3, HYKK, SMC6, SLC39A13, ATP7A, NEURL2, RTTN, CLIC3, TTC38, TSPAN12, CD207, DMP1, MSTO1, CSHL1, MTM1, NXPE2, HEMK1, UCK1, TPD52L2, ZBTB49, GALE, HOPX, GRAMD2B,
AIG1, SLC22A8, CLK1, DIAPH3, CBLN4, PRKAA1, PRDX1, PNKD, NLRP12, DCST1, ARHGEF40, AVPR2, SYT15, OR52B4, MRPS11, OR4C3, PBX1, DDX31, PYROXD2, SERPIND1, NRBP1, BCL2L14, ZCRB1, DNMT3B, DOCK11,
ILDR1, SPAST, USP25, ZNF502, DENND4B, SMARCD2, B3GALT5, DENND2B, GBE1, CHRNA9, SORD, MRPS15, LGALS3BP, DNM2, DDX47, TSPAN8, RERE, C1orf50, DLEC1, KAT2B, IRF1, SCN7A, LSM6, RGS5, RBL2,
LPAR5, MAD2L1, LRRC3C, SLC25A34, SYCP3, CD63, USP51, ID3, ARHGAP28, AICDA, SELENOP, TEX26, MAGEA11, CYP27A1, PODXL2, CXXC4, SMC1B, CDNF, CD164, ACSS2, RAB21, CMTM8, PI4K2B, RARRES2, SEC31B,
C14orf93, MAVS, DCN, LOC101928991, STK36, ZNF726, C8orf58, KNDC1, SCG3, GPAT4, USP54, NRXN1, CTRC, NDE1, OR1M1, EEF2, TRPM6, SHD, VWCE, CFH, CFL2, ACBD3, LTBP3, AXDND1, LGR4,
BCAM, TTC4, ELOVL5, AGTRAP, NDUFA3, FCHSD2, TEX11, THADA, TMEM41A, ZPBP, SFXN5, DTL, IGF2, ATP13A4, GALM, LAPTM4A, LRPPRC, NMRAL1, CRYAB, COL13A1, TIE1, CRBN, TIMP4, DENND1B, TCF12,
KLHL25, ISCA2, RPL26, VIM, TRMU, TCIRG1, C11orf65, PLG, TSC22D3, GBX2, SLAMF1, LYPLA1, ZFP41, CARNS1, SLC15A4, FBXL13, FLT1, TTYH2, ZBTB40, GHRH, FZD6, TAS2R60, CAPNS1, KIAA1328, IZUMO3,
METTL26, RPL12, TNC, CFAP300, MROH7, MKI67, STK11, IRAG1, BTG1, DNAJC3, LPAR1, AIF1, TTK, SACM1L, RPS15A, COTL1, STARD9, SLC25A13, PLCB4, VEGFA, CYP2J2, GALNT17, SNX32, PPARD, SLC16A1,
VAMP1, NIPSNAP1, ACHE, VWF, PTGDS, OR10J5, NOVA1, GSN, ZAN, AMIGO2, ZCCHC24, NFATC2IP, SPRYD7, ATG2B, GRIP2, S100B, CD82, PCM1, ZNF689, HIGD1A, ARHGEF10, IVD, MAP2K7, MAOA, KIF13A,
SPARC, SLC7A5, TTC36, PARVA, RGR, ATP5MC1, AK4, KCNH8, CXCL6, B3GNT1, IL1R1, CASP4, ATAD5, MMP2, CSRP2, ISL1, UBXN7, GFER, PIEZO1, PAPPA2, HSPA9, HOXA5, DOCK10, GAB1, CFAP107,
NT5C3A, CERS2, TTLL10, RPL19, TMEM234, CCSER1, MET, HSCB, PGF, ZNF692, ENDOG, LMF1, AGO3, NDRG1, MS4A8, KLF7, SETBP1, PAQR8, SOD3, CCDC82, TAS2R1, TNS1, CPXM1, OPLAH, EMP1,
AKAP12, KAT5, ZFP91, LCAT, ERICH6B, SPINT4, MTHFS, LAMP1, CD9, MAPRE3, SPAG4, NSMAF, ZFPM2, HSPD1, MTUS2, LSAMP, TMEM145, SCO1, LRCOL1, SLC1A7, PKN3, CETN1, STK32A, ANKRD24, CAT,
HJURP, ZNF566, TTC1, ZNRF4, MAP3K21, BTN2A2, MTHFD1, HTR2B, WNT6, ESYT1, PPA1, ANKRD34B, GYS2, LRIG1, PLOD1, ZNF205, CLIC4, CUZD1, HAL, BCAN, HIPK2, FERMT3, MRO, DNM3, SLC13A3,
FGFR1, CEP162, BAZ2B, MAP4K4, RTL8C, GIP, MCUB, DBP, ATP11C, ADAM30, KRT14, HEPACAM, LY86, ADIPOR2, ADAM29, PRR5L, TRIM6-TRIM34, EIF3E, PACS2, FASN, TPRKB, DCAF8, C20orf96, TNRC6A, ESAM,
RIT2, P2RX3, TSACC, BCAP31, ACLY, AKNA, ADGRE5, WDFY3, SLC28A3, DPYSL3, DENND6A, ZNF605, PLEKHH1, SPR, PHLPP1, GFRAL, ACAD9, NSUN3, OR2C1, RPS11, CCR4, PKHD1L1, MCOLN1, SLC32A1, CASKIN1,
ACSL5, ANKRD44, NDUFS8, NMRK2, CDHR4, QRSL1, CCND3, OSBPL1A, EDNRA, CFAP70, CABYR, VGLL1, AHCYL2, AZIN2, PLA2G2D, RILP, FCHSD1, PTGER3, SLC16A3, ZSWIM2, PARD6G, TMPRSS11F, CD93, SGMS1, IFNK,
SEPTIN9, OSTN, NBAS, NDRG2, HMGCLL1, B3GNT5, MRPL1, SGO2, NBEAL2, ITM2A, CRYGN, FAM184A, CD55, EFEMP2, RING1, PYGB, DGCR2, ABCD3, KLF2, ATPAF2, RASSF8, CACNA2D4, MIER1, KRT81, ATP11A,
RAB9B, CENPF, KCNJ10, TAF9B, OGDHL, KCNG4, DAAM2, ENPP4, ZSCAN10, MUM1, SACK1D, EN2, TESPA1, SYCP1, NFYC, MAG, GJD4, CA2, IL40, TBKBP1, RYR3, UBD, SLC24A4, AGMO, EPS15,
OXA1L, TSPAN2, S100A1, KBTBD12, SLC6A13, FADS6, GPT2, TAFAZZIN, UBE2L6, ANXA5, RUSF1, ELOVL6, OR6N1, CYSLTR1, RIMKLB, LFNG, PAQR5, CDH19, CBLIF, EOGT, PILRA, H4C16, COASY, SDR39U1, ASPA,
TMBIM1, HP, DTX1, CNST, SLC25A39, MIER3, MYL9, IL6ST, PHF20, MRPS9, HADHB, SMAD6, COP1, OR52I2, MCAM, PHACTR4, ALG2, EFEMP1, EVA1B, CWF19L2, PSMD5, KCNJ13, IL27RA, CSTA, CCDC121,
ANKRD65, MAP3K1, MPI, KATNB1, TMEM39A, WNK1, OR51I1, CHAT, ZKSCAN2, ARHGEF10L, SP1, LYRM9, ICMT, SPARCL1, SPOCK3
